# positive regulation of eosinophil migration

Organism: Mus musculus
Source: Gene Ontology annotations
Aspect: biological process
Evidence codes: IMP mutant phenotype; ISO sequence orthology

Any process that activates or increases the frequency, rate or extent of eosinophil migration.

Genes annotated directly (3):
- Ccl24 (C-C motif chemokine ligand 24): acts upstream of or within, IMP PMID:15647285
- Adam8 (a disintegrin and metallopeptidase domain 8): involved in, IMP PMID:20194813
- Ptgdr2 (prostaglandin D2 receptor 2): involved in, ISO

Further genes annotated to more specific terms (2):
- Il4 (interleukin 4)
- Dapk2 (death-associated protein kinase 2)

Identifier: GO:2000418
Parent terms: is a positive regulation of leukocyte migration; is a regulation of eosinophil migration
Regulates: positively regulates eosinophil migration
Child terms with annotated genes: positive regulation of eosinophil chemotaxis (2)
